GO term: microtubule nucleator activity
Species: Bos taurus
Database: Gene Ontology annotations
Description: The action of a molecule that provides a shape mimicking the end of a microtubule to seed the formation of a new microtubule via self-assembly.
Identifier: GO:0140490
Synonyms: microtubule nucleation template activity
Parent terms: is a molecular template activity
Aspect: molecular function
Evidence codes: IBA biological aspect of ancestor

Genes annotated directly (2):
- TUBG2 (tubulin gamma 2): enables, IBA
- TUBG1 (tubulin gamma 1): enables, IBA
